Regulator: MAF1 (MAF1 negative regulator of RNA polymerase III)
Species: Homo sapiens
Database: RegNetwork

Targets (3):
LAMTOR5 CCND3 SUMO2
